Structure: amphid neuron
Species: Caenorhabditis briggsae
Database: WormBase anatomy annotations
Description: neuron of the amphid sensillum
Identifier: WBbt:0005394
Parent terms: is a ciliated neuron; part of amphid sensillum
Child terms with annotated genes: AFD (2)

Genes expressed here (1):
- Cbr-pgp-13 (Protein CBR-PGP-13): WBPaper00028961

Further genes annotated to more specific terms (2):
Cbr-gcy-18, Cbr-gcy-8
